GO term: fructose metabolic process
Species: Rattus norvegicus
Database: Gene Ontology annotations
Description: The chemical reactions and pathways involving fructose, the ketohexose arabino-2-hexulose. Fructose exists in a open chain form or as a ring compound. D-fructose is the sweetest of the sugars and is found free in a large number of fruits and honey.
Identifier: GO:0006000
Synonyms: fructose metabolism
Parent terms: is a hexose metabolic process
Child terms with annotated genes: fructose catabolic process (5); fructose biosynthetic process (2)
Aspect: biological process
Evidence codes: IBA biological aspect of ancestor; IDA direct assay; IEA electronic annotation; ISO sequence orthology

Genes annotated directly (3):
- Aldob (aldolase, fructose-bisphosphate B): involved in, IEA; ISO
- Aldoa (aldolase, fructose-bisphosphate A): involved in, ISO
- Khk (ketohexokinase): acts upstream of or within, ISO | involved in, IDA PMID:8471037; IEA; IBA; ISO

Further genes annotated to more specific terms (5):
Glyctk Sord Aldh1a1 Tkfc Akr1b1
